PMC4496176-oncotarget-06-8687-s003.xls-prostate Up-Regulated-04930 Type II Diabetes Mellitus 26
Homo sapiens, Enrichr library Rummagene signatures

Study: PMC4496176
Set type: gene sets mined from supplementary tables of open-access papers
Resource: https://rummagene.com/

Labelled up (15):
- SRF (serum response factor)
- DDIT3 (DNA damage inducible transcript 3)
- VDR (vitamin D receptor)
- FOXL1 (forkhead box L1)
- FOXA2 (forkhead box A2)
- DR1 (down-regulator of transcription 1)
- FOXJ1 (forkhead box J1)
- POU6F1 (POU class 6 homeobox 1)
- GLI1 (GLI family zinc finger 1)
- STAT1 (signal transducer and activator of transcription 1)
- SP1 (Sp1 transcription factor)
- ATF1 (activating transcription factor 1)
- SMAD4 (SMAD family member 4)
- ELF2 (E74 like ETS transcription factor 2)
- CEBPZ (CCAAT enhancer binding protein zeta)
